Organism: Caenorhabditis elegans
Source: WormBase phenotype annotations

Genes whose perturbation gives this phenotype (4):
- jud-3: (allele) WB:WBVar00275442
- jud-2: (allele) WB:WBVar00275437
- jud-1: (allele) WB:WBVar00275435
- T14B4.19 (Tantalus domain-containing protein): (allele) WB:WBVar00142982

Phenotype: reduced viability after freezing
Animals show a decrease in survivorship after thawing compared to control.
Identifier: WBPhenotype:0000320
Parent terms: is a stress induced lethality increased
